# glutathione-mediated detoxification

Organism: Homo sapiens
Source: HumanCyc, ConsensusPathDB

Genes (22):
MGST2, GSTT2, GSTO2, GSTP1, GSTA4, GSTT2B, MGST1, GSTA3, GSTA1, GSTM4, GSTK1, GSTZ1, GSTA2, GSTM5, ANPEP, GGH, GSTM3, GSTA5, GSTT1, MGST3, GSTM1, GSTM2
